# decreased circulating adiponectin level

Organism: Mus musculus
Source: Mouse Genome Informatics, Mammalian Phenotype annotations of single-gene genotypes

less than the normal concentration in the blood of a protein hormone that regulates glucose homeostasis and metabolism of lipids; it is normally produced by adipose tissue

Genes whose perturbation gives this phenotype (25):
- Actb (actin, beta): Actb<tm3.1(Sirt1)Npa>/Actb<+> PMID:17877786
- Adipoq (adiponectin, C1Q and collagen domain containing): Adipoq<tm1Chan>/Adipoq<tm1Chan> PMID:17549259; Adipoq<tm1Chan>/Adipoq<+> PMID:17549259
- Adipor1 (adiponectin receptor 1): Adipor1<tm1Dgen>/Adipor1<tm1Dgen> PMID:24531262
- Alkbh7 (alkB homolog 7): Alkbh7<tm1.1Klng>/Alkbh7<tm1.1Klng> PMID:23572141
- Atm (ataxia telangiectasia mutated): Atm<tm1Pmc>/Atm<tm1Pmc> PMID:25683718
- Bcat2 (branched chain aminotransferase 2, mitochondrial): Bcat2<tm1.2Clyn>/Bcat2<tm1.2Clyn> PMID:17767905
- Bscl2 (BSCL2 lipid droplet biogenesis associated, seipin): Bscl2<tm1.2Gliu>/Bscl2<tm1.2Gliu> PMID:21551454; Bscl2<tm1.1Lchan>/Bscl2<tm1.1Lchan> PMID:22269949; Bscl2<tm1Geno>/Bscl2<tm1Geno> PMID:23680914
- Cav1 (caveolin 1, caveolae protein): Cav1<tm1Mls>/Cav1<tm1Mls> PMID:22326219
- Cd36 (CD36 molecule): Cd36<tm1Mfe>/Cd36<tm1Mfe> PMID:17440173
- Ces1d (carboxylesterase 1D): Ces1d<tm1Reli>/Ces1d<tm1Reli> PMID:20197051
- Lcn2 (lipocalin 2): Lcn2<tm1Aade>/Lcn2<tm1Aade> PMID:20332347
- Lepr (leptin receptor): Lepr<db>/Lepr<db> PMID:16373670; Lepr<db-Nokl>/Lepr<db-Nokl> PMID:34390703; Lepr<db>/Lepr<db-Nokl> PMID:34390703
- Lipe (lipase E, hormone sensitive type): Lipe<tm1Land>/Lipe<tm1Land> PMID:18335062; Lipe<tm1Rze>/Lipe<tm1Rze> PMID:12865325
- Lnpep (leucyl/cystinyl aminopeptidase): Lnpep<tm1Ske>/Lnpep<tm1Ske> PMID:25534853
- Mark2 (MAP/microtubule affinity regulating kinase 2): Mark2<tm1Hpw>/Mark2<tm1Hpw> PMID:20733003
- Mc4r (melanocortin 4 receptor): Mc4r<tm1Lowl>/Mc4r<tm1Lowl> PMID:21906580
- Nucks1 (nuclear casein kinase and cyclin-dependent kinase substrate 1): Nucks1<tm1.2Vter>/Nucks1<tm1.2Vter> PMID:24931609
- Plaat3 (phospholipase A and acyltransferase 3): Plaat3<tm1.1Hsul>/Plaat3<tm1.1Hsul> PMID:19136964
- Plscr3 (phospholipid scramblase 3): Plscr3<tm1Sims>/Plscr3<tm1Sims> PMID:15328404
- Pnpla7 (patatin-like phospholipase domain containing 7): Pnpla7<tm1.2Murm>/Pnpla7<tm1.2Murm> PMID:36719796
- Pparg (peroxisome proliferator activated receptor gamma): Pparg<tm1Yec>/Pparg<tm1Yec> PMID:15249658; Pparg<tm1Lja>/Pparg<+> PMID:15716267; Pparg<tm1Avp>/Pparg<+> PMID:17003330; 2 more
- Prdx3 (peroxiredoxin 3): Prdx3<tm1Hjha>/Prdx3<tm1Hjha> PMID:21902452
- Prxl2a (peroxiredoxin like 2A): Prxl2a<tm1(KOMP)Vlcg>/Prxl2a<tm1(KOMP)Vlcg> PMID:26629401
- Ptpn11 (protein tyrosine phosphatase, non-receptor type 11): Ptpn11<tm1.1Ics>/Ptpn11<+> PMID:25288766
- Sik2 (salt inducible kinase 2): Sik2<tm1Lex>/Sik2<tm1Lex> PMID:24898145

Identifier: MP:0030968
Synonyms: hypoadiponectinaemia; hypoadiponectinemia; reduced circulating adiponectin level
Parent terms: is a decreased adiponectin level; is a abnormal circulating adiponectin level
